GO term: homoserine O-succinyltransferase activity
Species: Escherichia coli K-12
Database: Gene Ontology annotations
Description: Catalysis of the reaction: L-homoserine + succinyl-CoA = O-succinyl-L-homoserine + CoA.
Identifier: GO:0008899
Parent terms: is a O-succinyltransferase activity
Aspect: molecular function
Evidence codes: EXP inferred from experiment; IBA biological aspect of ancestor; IDA direct assay; IEA electronic annotation

Genes annotated directly (1):
- metA (homoserine O-succinyltransferase): enables, IDA PMID:10572016; EXP PMID:17302437; EXP PMID:17442255; EXP PMID:28581482; 2 more
